Organism: Mus musculus
Source: Gene Ontology annotations
Aspect: biological process
Evidence codes: IDA direct assay; IEA electronic annotation; IMP mutant phenotype; ISO sequence orthology

Genes annotated directly (2):
- Amh (anti-Mullerian hormone): involved in, IMP PMID:11861535; ISO; IEA
- Hyal3 (hyaluronoglucosaminidase 3): involved in, IDA PMID:18653706

GO term: negative regulation of ovarian follicle development
Any process that stops, prevents or reduces the frequency, rate or extent of ovarian follicle development.
Identifier: GO:2000355
Parent terms: is a negative regulation of developmental process; is a regulation of ovarian follicle development
Regulates: negatively regulates ovarian follicle development
